# decreased mesenchymal cell proliferation involved in lung development

Organism: Mus musculus
Source: Mouse Genome Informatics, Mammalian Phenotype annotations of single-gene genotypes

reduction in the expansion rate of a lung mesenchymal cell population by cell division

Genes whose perturbation gives this phenotype (5):
- Ccn2 (cellular communication network factor 2): Ccn2<tm1Kml>/Ccn2<tm1Kml> PMID:18213577
- Cilk1 (ciliogenesis associated kinase 1): Cilk1<tm1.1Zfu>/Cilk1<tm1.1Zfu> PMID:28380258
- Foxm1 (forkhead box M1): Foxm1<tm1.1Rhc>/Foxm1<tm1.1Rhc> PMID:15817462
- Gli2 (GLI-Kruppel family member GLI2): Gli2<tm1Alj>/Gli2<tm1Alj> PMID:9731531
- Wnt2 (WNT family member 2): Wnt2<tm1.1(rtTA)Eem>/Wnt2<tm1.1(rtTA)Eem> PMID:19686689

Identifier: MP:0011148
Synonyms: decreased lung mesenchymal cell proliferation; decreased pulmonary mesenchymal cell proliferation
Parent terms: is a decreased cell proliferation; is a abnormal mesenchymal cell proliferation involved in lung development
